# severe congenital neutropenia

Organism: Rattus norvegicus
Source: Alliance of Genome Resources disease annotations
Evidence codes: IEA electronic annotation

A neutropenia characterized by a maturation arrest of granulopoiesis at the level or promyelocytes and early onset of severe bacterial infections.

Associated genes (9):
- Srp68 (signal recognition particle 68): implicated via orthology, IEA based on SRP68 (Hsa)
- Elane (elastase, neutrophil expressed): marker via orthology, IEA based on ELANE (Hsa)
- Dbf4 (DBF4-CDC7 kinase regulatory subunit): implicated via orthology, IEA based on DBF4 (Sce)
- Copz1 (coat protein complex I subunit zeta 1): implicated via orthology, IEA based on COPZ1 (Hsa)
- Gfi1 (growth factor independent 1 transcriptional repressor): implicated via orthology, IEA based on Gfi1 (Mmu)
- Hax1 (HCLS1 associated protein X-1): implicated via orthology, IEA based on hax1 (Dre)
- Csf3r (colony stimulating factor 3 receptor): marker via orthology, IEA based on CSF3R (Hsa) | implicated via orthology, IEA based on CSF3R (Hsa); IEA based on csf3r (Dre)
- Sec61a1 (SEC61 translocon subunit alpha 1): implicated via orthology, IEA based on SEC61A1 (Hsa)
- Clpb (ClpB family mitochondrial disaggregase): implicated via orthology, IEA based on CLPB (Hsa)

Further genes annotated to more specific terms (6):
Jagn1, Cxcr2, Srp54a, Was, G6pc3, Vps45

Identifier: DOID:0050590
Synonyms: congenital neutropenia; primary neutropenia; severe infantile genetic agranulocytosis; severe infantile genetic neutropenia
Parent terms: is a physical disorder; is a neutropenia
Child terms with annotated genes: severe congenital neutropenia 13 (1); X-linked severe congenital neutropenia (1); severe congenital neutropenia 7 (1); autosomal dominant severe congenital neutropenia (3); severe congenital neutropenia 5 (1); severe congenital neutropenia 3 (1); severe congenital neutropenia 6 (1); severe congenital neutropenia 4 (1)
